Organism: Rattus norvegicus
Source: Gene Ontology annotations
Aspect: biological process
Evidence codes: ISS sequence or structural similarity

Genes annotated directly (1):
- Nmt1 (N-myristoyltransferase 1): involved in, ISS

GO term: N-terminal peptidyl-glycine N-myristoylation
The myristoylation of the N-terminal glycine of proteins to form the derivative N-myristoyl-glycine.
Identifier: GO:0018008
Synonyms: N-terminal peptidyl-glycine N-myristylation
Parent terms: is a N-terminal protein myristoylation; is a peptidyl-glycine modification
